Organism: Mus musculus
Source: Mouse Genome Informatics, Mammalian Phenotype annotations of single-gene genotypes

Genes whose perturbation gives this phenotype (1):
- Nrtn (neurturin): Nrtn<tm1Jmi>/Nrtn<tm1Jmi> PMID:10069332

Phenotype: abnormal lacrimal gland innervation pattern
any structural or position anomaly of the supply of nerve fibers that connect to the tubuloacinar exocrine glands that secrete the aqueous layer of the tear film (tears)
Identifier: MP:0014149
Parent terms: is a abnormal innervation
